Organism: Homo sapiens
Source: Harmonizome dataset TargetScan Predicted Conserved microRNA Targets
Set type: microRNA
Association: target gene-microRNA associations predicted using conserved miRNA seed sequences
Measurement: association by computational motif search

Genes (605):
AFF1, TNC, TNFAIP3, ZC3H10, NRXN2, ALPL, RFXAP, ATXN3, IQCH, CHMP5, LHX3, SLC35B3, CHL1, DENND11, TMTC1, CHIC2, FCHO2, PRDM16, G6PC2, MAPT, TRIM2, PTPDC1, ARL1, SLC36A3, SULT1C2,
B3GALNT2, ARSB, GATM, DNAJA2, PI3, AKIP1, COL2A1, ADM, AP1S2, TRMT1L, LRRTM2, KCND1, HSF5, IMPACT, KDM3B, SPTBN1, TMEM229A, MIEF1, SLC22A23, S100B, MUC2, MRPL22, OGN, ADH1C, SNAP25,
RNF168, DIAPH2, TTC9, TM4SF4, TBC1D8B, RCC2, PCDHA10, PCDHA3, PCDHA1, PCDHA6, PCDHA7, PCDHA11, PCDHA4, PCDHA12, PCDHA5, PCDHA13, PCDHA8, PCDHA9, GABRR1, PCDHA2, NAMPT, PCDHAC1, AGO1, GABRG2, FOXO3,
WIPI2, PCDHAC2, POU2F1, NTN1, TENT5C, SBDS, PACRG, ADH1A, FAM76A, SERPINF2, CALML4, RNF114, DPH6, FAM229A, MKLN1, SOCS3, GPSM1, VSIR, KIAA0408, COG3, PRRC2B, ZNF280C, CEBPA, BLCAP, MCM6,
DACH1, TAF4, TMEM196, B4GALNT1, DNAJC8, NEFH, SUMO3, PRKCH, SLC39A9, C1orf52, KDELR1, FKBP7, SATB2, DDX5, MOSMO, PPP1R8, GRM7, IFT70A, KIF14, GNA13, CEP44, SPIN1, ENOX2, CDK5R1, FMR1,
BRCA2, SPIRE1, GPR179, CCAR2, TLCD5, CDC73, MIER1, RAB33B, NDRG1, TSC22D3, C21orf91, IGF2BP1, ZFHX2, UBR2, KCNH1, MTFMT, DNM1, OGT, QTMAN, TOX, PBOV1, CHD1, LBH, CCDC71, TMEM116,
SEC61A2, EVI2A, IGFBP3, XKR6, SYNPO2L, PTCHD1, FOXA1, LPIN2, SLC22A13, NOL4, HMGA2, INTS14, POM121C, POM121, GJB7, OSBP2, OSBP, NTRK3, DLL1, LENG1, CYBB, CCN3, NLGN1, ATXN10, ZNF3,
KMT5B, PLEKHG3, NLK, TAPT1, RPS6KA2, KIT, KDR, KLHL12, B3GNT5, SLC11A2, TMEM132E, PER3, GTPBP10, DCX, ZDHHC21, STIM2, SYT9, VPS35, ST8SIA1, CBFA2T2, IL1R1, CUL2, CNOT2, INPP5A, PABPC1L2B,
POP4, SLC2A12, PABPC1L2A, SAR1B, INO80D, HOXA11, GRIK3, VIP, SLC34A2, RCOR1, STAT2, SLC4A4, PUS7, RRAS2, PAF1, THAP6, PPP2R2C, BEND2, ACSL1, CEP70, CISD2, FBXO21, ST3GAL1, DDX52, CALM3,
SKIL, CHRNB2, ATP5F1B, PLS3, CALM2, TBC1D4, CRLS1, LARP1, HASPIN, PDCD4, DYRK1A, KDM2A, CHRM1, CIDEB, ANGEL1, RALGPS1, NUP43, RIMOC1, ANXA4, SUCO, UBN1, FNDC4, COPZ1, ZFP91, PCSK7,
PTCH1, ABCB10, AGO2, SERPINH1, ZNF655, PDE4D, RAPGEF5, LRRC2, CASP2, FBXO32, ESX1, MOSPD3, MEGF10, CPM, HDX, ARID5B, SEC13, TLR7, CUEDC1, RNASE13, PJA2, WWP2, ATP5MC3, ZBTB9, GDPD1,
SBNO1, SRC, NECAB1, ADRB3, PFAS, U2SURP, LRATD2, DIAPH1, AMER2, FAHD1, FAM120A, NPNT, OST4, EIF1B, CHRNG, ZC3H12D, RAB3IP, SYT13, SSR2, SMARCA5, AAR2, ZDHHC20, KPNA4, SMARCD1, HMGB3,
SLC6A8, SMYD1, CCDC85C, BCAR1, MFAP3, PHOX2B, CTIF, MDGA2, OPN3, UBE2B, LRRC8D, HP1BP3, SLC10A7, PGBD5, C3orf70, GOSR1, OSM, MBD4, RARA, ZNF521, UBE2QL1, ZNF710, DRP2, MICAL2, RMI2,
CHST15, ETS1, PUM1, CPEB1, CASD1, KCNG3, EEF1AKMT2, DESI1, SEPHS2, FGF5, HSDL2, NF1, CCDC117, CRYBG1, GAS1, DMTN, GGA3, PAPOLG, NR2F2, RBBP4, SH3PXD2A, PPFIA3, CLSTN1, SORL1, MARCHF7,
XPR1, MTUS1, IRAG1, SACM1L, PHF14, AP3M1, VDR, PPM1H, COX15, USP46, CTDSPL, SLC12A3, MCFD2, PCGF3, AIFM2, LRRC55, CALCR, C5orf22, RPP14, GOLGA7B, MYO10, ANKRD34A, OSBPL3, SERBP1, PEX2,
AMPD3, TMEM185B, YBX2, ZFP28, CNRIP1, YY1, MBOAT2, SEMA6A, TRIM14, OTUD1, YOD1, CD44, MFAP3L, PPP3R1, CALU, METAP1, ZFHX4, TEAD1, ATP6V0A2, SAMD7, LMX1A, MKNK1, PPP2R2A, ZNF385C, S1PR3,
TTPAL, SOX9, TXLNA, ULK2, SOAT1, MAP3K2, CX3CL1, HDAC8, CELF2, FBXL16, TMEM154, MTF1, PCSK1, GLUD1, SP3, RNF144A, GALNT1, NIT1, PTPA, HOMER2, BEND4, NKIRAS2, CMPK1, KRAS, SP2,
KMT5A, CASK, CRACD, SEC62, SLC16A1, NXPH3, HOOK3, STAG1, TVP23A, RNF141, PITPNA, WIZ, SLC7A14, TMEM51, PLPP7, LIMCH1, SMARCE1, MARCKS, S100PBP, RFX1, OSBPL9, PICALM, CALM1, SDC1, LIN7C,
MYPN, RBFOX1, RTF1, SLC31A2, NEUROD2, PHF8, NFIB, PRTG, CREB5, CTNND2, SESTD1, TNRC6B, ATXN7, TCF19, RASGRF1, OVOL1, ATF7, EMB, GLYR1, ARNT, TMEM33, FAM120C, ANK3, PAX6, HSP90AA1,
HSPB7, SPEF1, NSD2, STRN4, ANKRD28, ZNF236, SAMTOR, AK1, UNC13C, UBE2W, CREBZF, SLC16A9, TANC2, CCDC6, MTDH, CX3CR1, TSPAN33, IGLON5, FNDC5, ACAN, LMO3, MTCL3, ERP44, DCAF5, ZEB2,
ONECUT2, ARHGEF10, CLCN6, KDM7A, RASSF2, PURB, RAB3B, RTKN2, RLIM, ZDHHC3, HEG1, RXRA, HNRNPA3, KCNJ13, MAP2, ENTPD1, MMP16, ZBTB39, ENAH, SNRK, DCLK1, GPD1, STRN, LDLRAP1, HIPK2,
SLC16A12, GABRB3, RIMS3, DLG2, ZBTB40, PDK3, MAP3K13, DDAH1, SENP1, TRAK2, ZMIZ2, TRAF1, ERLIN2, SETBP1, LUZP1, UNC5C, ANKRD40, KRT80, DIS3, ATAD2B, DHTKD1, RORA, RGS5, SLC30A4, ST8SIA3,
CHP1, LRATD1, SCN3B, TMEM178B, CHTF8, HELZ, GAB1, LRRC15, SLC25A21, MYLK4, NUFIP2, GALNT10, APOOL, RAB31, NKAIN1, RUNX1T1, ZNF704, ZMAT3, ZNF24, MLEC, SRSF1, ATG13, CPEB4, TNPO1, RIMKLA,
CLIC5, SAMD12, QSER1, CPEB2, FBXL20, ARMH3, ZNHIT6, SLC6A6, DCTN5, TBC1D30, ORC4, BNC2, GPR83, CPLX2, PAIP2B, BCL2L2, RIMBP2, PLEKHM3, PI15, AGFG1, KLF13, DPY19L3, HPCAL4, SLC7A1, FGD4,
TECPR2, CUX1, MOB4, HSPE1-MOB4, NFIA

Gene set: hsa-miR-3978
Link: http://www.targetscan.org/cgi-bin/targetscan/vert_70/targetscan.cgi?mirg=hsa-miR-3978
